GO term: vacuolar proton-transporting V-type ATPase, V0 domain
Species: Homo sapiens
Database: Gene Ontology annotations
Description: The V0 domain of a proton-transporting V-type ATPase found in the vacuolar membrane.
Identifier: GO:0000220
Synonyms: vacuolar hydrogen ion-transporting ATPase V0 domain
Parent terms: is a proton-transporting V-type ATPase, V0 domain; part of vacuolar proton-transporting V-type ATPase complex
Aspect: cellular component
Evidence codes: IBA biological aspect of ancestor; IEA electronic annotation; ISS sequence or structural similarity

Genes annotated directly (7):
- ATP6V0A4 (ATPase H+ transporting V0 subunit a4): part of, IEA
- ATP6V0E1 (ATPase H+ transporting V0 subunit e1): part of, IBA
- RNASEK (ribonuclease K): part of, ISS; IBA
- ATP6V0E2 (ATPase H+ transporting V0 subunit e2): part of, ISS; IBA
- TCIRG1 (T cell immune regulator 1, ATPase H+ transporting V0 subunit a3): part of, IEA
- ATP6V0A1 (ATPase H+ transporting V0 subunit a1): part of, IEA; ISS
- ATP6V0A2 (ATPase H+ transporting V0 subunit a2): part of, IEA

Genes annotated directly: part of, ISS (4):
- ATP6V0B (ATPase H+ transporting V0 subunit b)
- ATP6V0D1 (ATPase H+ transporting V0 subunit d1)
- ATP6AP2 (ATPase H+ transporting accessory protein 2)
- ATP6V0C (ATPase H+ transporting V0 subunit c)
